Organism: Rattus norvegicus
Source: Rat Genome Database, Mammalian Phenotype annotations

Genes whose perturbation gives this phenotype (3):
- Drd1 (dopamine receptor D1): PMID:27483345
- Fmr1 (fragile X messenger ribonucleoprotein 1): PMID:24773431; PMID:28894415
- Mecp2 (methyl CpG binding protein 2): PMID:27313794

Phenotype: abnormal response to social novelty
any anomaly in the interaction of an individual with a familiar versus a novel individual of the same species; in mouse the typical behavior is for increased interaction with the novel individual
Identifier: MP:0020395
Synonyms: abnormal response to novel conspecific; abnormal social discrimination
Parent terms: is a abnormal social investigation; is a abnormal response to novelty
